ERF4 binding targets (part 2 of 2)
Arabidopsis thaliana, Plant Cistrome DAP-seq (O'Malley et al. 2016)

Family: AP2EREBP
Product: ethylene responsive element binding factor 4
GEO sample: GSM1925101
Assay: DAP-seq on PCR-amplified, unmethylated leaf genomic DNA
Peaks: 9348
Target rule: peak summit from 1,000 bp upstream to 200 bp downstream of the gene start

Genes with a peak near their start, continued:
ZCF61, AT1G34315, NAC089, TAFII21, AT3G14880, AT3G05545, AT5G04000, AT4G03620, AT3G19400, AT5G19110, AT4G16215, AT2G43140, AT5G63080, AT1G64618, FDM3, AT4G39795, AT3G10530, AT5G03030, NAF1, AT3G52470, AT3G03180, LOX1, AT5G19900, GPAT6, UBP7,
AT1G36070, EC1.5, AT5G49555, ABAP1, AT1G64490, PRA1.F4, AT2G43540, AT5G14850, NUDX25, AT3G25790, GPAT7, AT3G13740, CYP71A27, AT3G61825, UMAMIT43-psi, GATA3, CDKC2, RAD51C, AT1G57630, AT3G50430, AT2G33435, MES4, AT3G07250, AVA-P2, AT1G74450,
AT3G47830, AT3G56460, AT1G29950, AT2G41120, AT1G58420, WRKY38, AT2G44195, AT5G28040, AT1G07901, AT5G22140, AT3G06210, AT2G43550, AT3G48237, SQE3, RKD3, AT3G45770, AT2G01060, AT5G25440, KCS11, SLK3, AT1G49980, AT2G39280, AT4G12450, HSP1, AT1G50450,
AT5G49560, AT3G54100, IMD2, UNE10, AT5G17660, Cand6, AT4G33625, PUM1, APTX, AT3G58110, AT4G28230, AT3G15180, AT2G41760, CLV1, MGT7, AT1G16740, AT4G19900, AT1G27570, AT3G07620, AT5G62650, STP7, RAB18, AT4G30310, AT5G38790, BBX10,
DEP, LFR, TAF15b, AT1G14810, AT3G26920, AT2G01010, AT2G45315, AT2G36510, AT4G38820, AT1G67360, OVA5, AT4G29560, AT2G41231, AT1G20290, AT3G03290, AT5G19030, AT4G31420, SYP42, AT3G56770, DGK5, AT5G41670, CLPB3, AAE5, ABCI7, AT5G67430,
ERF11, EMB2421, MES9, AT3G25660, AT2G45406, DXPS1, AT1G49405, HMA5, ETFBETA, AT3G23460, AT5G26840, HB-1, AT2G42720, AT5G55460, AT2G44700, AT4G08960, AT5G22150, AT5G26990, SK20, AT4G16710, DBP1, AT3G62620, AT5G64541, AT5G07230, AT1G51080,
HAP6, WRKY62, CLE40, CSP3, AT1G75717, AT5G58990, AT1G05780, AT5G45690, FZL, AT1G29540, AT3G02590, CB5-A, SOX, AT5G22190, SCO2, AT1G77280, AT1G79915, AT3G52765, ZCF125, AT1G50510, NAC102, MBD11, AT1G75000, AT1G14060, FRL2,
AT1G65230, PME38, AT2G35075, AT2G17850, ZAT7, IQD22, COAD, AT3G01630, AT4G28200, GSTU13, SUVH3, AT1G27400, AT1G48750, AT2G41040, AT4G01650, AT5G09240, NAC085, RH1, AT3G27330, PDC3, AT3G58600, AT5G17262, AT3G21215, AT1G10980, HBT,
AT5G53260, VPS41, AT3G27340, AT5G49435, AT4G16070, AT1G19680, QUA1, RAD54, AT3G27180, AAK6, AT5G16285, AT5G17040, AGL23, AT3G62000, GIF3, AT5G08770, ATA27, AT3G46600, FHA2, HEXO3, AT5G04710, XXT5, AT5G03660, AT3G49560, AT5G64730,
AT4G21780, AT4G02160, AGC1.7, AT2G24060, CXIP4, AT1G77010, SOS1, AT4G02820, AT5G02090, AT2G47380, TET12, AT1G73570, AT3G54200, XT1, AT5G21960, AT5G40960, AT5G27650, GulLO4, CKA2, AT1G15150, RIBA2, AT2G13440, AT1G77420, RIC7, AT4G26810,
IQD24, AT1G75200, AT2G22270, AT5G06280, AT5G08200, AT5G65400, MTK, Phox4, AT4G37660, UMAMIT1, AT5G66470, AT3G45490, AT1G03540, AT1G18540, HCC2, THY-2, CCD7, AT4G23540, AT3G02740, HTB11, REV7, IPK2a, AT2G18200, AT5G01910, AT-HF,
PEX5, AT2G05812, AT3G29305, BIOF, HISN5B, AlaAT1, SMT3, AT1G06380, AT3G09550, AT4G18400, AT2G45780, AT3G21400, AT5G14970, AT1G32570, AT4G14820, AT3G02420, ELF5A-1, DEL1, AT5G22730, AT1G32690, AT3G61790, SKS1, AT1G14470, APPR6, AT3G03020,
AT2G17630, TAR1, RECA1, TOM40, AT1G27470, GAUT2, SYN3, AT5G58530, SELT, B73, AT5G62140, AT2G16240, GLN1.3, AT5G01175, AT5G67220, AT4G39986, AT4G15450, AT1G02370, AT2G25964, AT3G28950, AT3G02645, PSF1, AT3G47540, AT5G38670, AT4G27530,
AT5G56520, SK21, AT1G62181, AT5G16410, RIN1, PMM, AT2G45630, AtCaN2, AT2G30320, AT2G21290, SKIP2, Cand7, ADT2, DHDPS1, EXO70B2, AT5G04970, LEW3, AT2G47390, PFI, AT3G06962, AT1G21990, LST8-1, AT2G33370, AT5G15070, AAE14,
AT1G15530, AT3G54625, GIP1, AT5G08230, AT5G10710, AT3G21330, AT2G17020, AT1G29250, Fes1C, AT3G27540, BBX16, AT2G30300, NRPD2B, AT3G48800, DOR, AT2G25800, AT1G33415, AT3G61800, AT2G33793, AT2G16365, AT1G58060, LBD11, UGP2, RTFL12, MAA3,
MOS6, AT1G75335, AT5G58980, AT4G19390, SCAMP5, AMT1;3, AT3G49820, AT2G44255, AT4G37380, FdC1, OLEO1, AT5G49665, AT1G44920, AT3G05990, AT3G08630, AT3G24040, Tic20-IV, TAP38, AGL62, PGL34, PDCB5, AT2G21690, AT5G39080, GONST2, AT1G03570,
HD2C, AT1G44960, AT1G06540, PEX19-2, AT5G65900, AT3G18310, PABN1, AT3G62960, AT5G42420, TMN1, NHL25, ARR6, AT4G18465, AT4G24090, AT1G49170, AT5G25450, AT1G21327, AT1G50910, AT1G78265, LSP1, AT3G62950, AGO1, AT1G69000, AT1G64065, AT2G46300,
AT3G58795, AGP16, AT4G29480, GEK1, AT3G28330, AT1G12855, STN8, PAL2, PRF1, AT4G03440, ABCI12, ATVPS33, AT1G43005, AT1G71870, AT1G31870, BCDH BETA1, FOLT1, AT1G78040, AT1G62780, AT4G15242, HIT3, APD2, HRS1, AT2G35410, AT5G27460,
RTM2, AT2G35450, AT2G35580, mtACP2, AT4G20160, AT1G33010, AT4G28670, MYB5, SKIP4, HAI1, AT5G26731, AT2G47850, CH1, AT1G53780, GIK, AT1G80780, TBL11, AT4G19970, AT5G59850, AT1G53290, Tic20-II, WRKY12, PIPK11, ATS1, AT3G44704,
AT2G44260, AT1G28540, AT1G15930, AT4G13630, AT3G05741, AT2G48080, AT2G17670, CEJ1, AT2G15695, AT3G56050, AT3G17675, AT5G20060, SPPL2, AT5G28750, AT1G15125, AT2G45161, AT1G54680, AT3G15260, RBL14, AT5G08250, PYL13, ESE1, AIP3, AT5G59060, AT1G72855,
AT3G03370, AT5G26830, AT2G34585, NRAMP6, AT1G31835, TCP11, AT4G03443, PLIM2c, AT5G04610, CAK1AT, AT2G46120, PFK6, AT3G23600, AT3G23750, ECT11, KRP6, AT2G04790, AT4G14190, AT3G17770, AT3G01920, AT4G22240, AT2G27270, AT5G14450, AT1G69587, AT2G42780,
RPL3P, AT3G61930, AT1G32920, AT5G46390, AT4G09649, AT5G03090, AT3G15055, AT4G11270, AT1G44125, ABF3, AT1G07070, ATERDJ3A, AT3G50590, AT5G57370, AT1G67792, AT3G59450, CKB1, AT5G11310, AT4G14120, AT2G36430, AT3G02065, AT5G58030, AT4G36150, AT5G66558, AT5G44230,
CRK26, AT1G45100, AT2G41225, AT5G61660, AT4G31695, GGPS6, AT2G46250, AT5G17560, AT4G24320, AT4G28020, OMR1, AT3G44070, AT5G40190, DYW1, ABCB20, AT4G13710, PIPK10, AT3G61240, AT1G64450, RAB1C, RSR4, AT1G25682, NCED3, AT5G44310, DRNL,
AT2G34970, AT3G53440, WIN1, AT2G43720, PI-4KBETA2, OVA9, WOX1, AT4G23103, CBSX4, PDX2, CLPP6, AT1G18940, NHX5, LARP6a, AT5G37050, LYK4, AT3G19430, AT5G10625, MYB120, AT2G21385, AT3G55680, AT2G46494, AT2G20330, AT5G61412, PHT3;1,
AT3G01720, AT4G38225, ZFP5, AT2G28990, AT4G28025, AT3G48810, AT2G37020, AT3G24580, PFN2, RABE1e, MYC3, ERF10, GA2OX8, EMB1303, AT1G03106, AT3G27825, AT5G59960, AT5G23250, AT5G11980, AT1G33350, AT4G02655, HY5, AT2G43460, WNK7, AT1G26100,
HRD, APG10, AT5G63830, AT1G47497, IMS1, AT1G69800, AT4G12060, AT3G07215, AT1G59550, AT5G05450, CPB, AT4G21770, AT5G60310, FRL1, AT5G19960, AT3G15200, smB, AT5G65990, TPS11, AT3G60480, PREP1, AT5G55505, AT5G57950, AT2G44870, GCL2,
RPL27AB, ILP1, GPDHp, AT4G28400, AT3G13140, AT5G06043, TT5, AT4G33560, HOS15, AT5G10060, PRA1.F1, ATG8G, GAD2, FLA8, AT1G23250, RANGAP2, ATMIN7, AT5G11720, AT1G62160, AT4G17245, AT1G21000, NUDX1, EMP1, AT5G11230, AT4G06599,
AT2G37195, AT5G20110, NF-YC13, AT1G12000, AT3G59630, AT3G55690, AT2G46930, AT2G35765, AT4G24100, GUN5, SMC3, AT5G03345, AT1G57770, AT5G22620, NAC070, AT4G39200, AT3G24516, LpxD2, AT4G28690, AT2G04390, ABCG32, AGO2, ATTPPA, ABCG43, AT4G24880,
AT4G02370, PIF3, AT3G27130, AT5G19300, AT3G52260, AT1G10020, AT5G51900, AT4G29990, AT5G02240, AT1G45110, AT2G38610, AT1G29090, AT3G50270, AT1G04945, AT4G17760, DGK7, MGT4, AT2G46490, AT5G22870, AT1G56060, EMB2219, AT4G03460, AT5G42440, AT3G51265, AT5G44540,
AT4G32785, AT5G23535, AT2G44370, MORF1, AT3G13700, AT1G29740, AT1G53325, GAUT13, LTP, AT3G57450, AT5G48590, RBL3, SCY2, AT4G10630, AT2G23820, HA2, AT1G30880, PIN1AT, GEA6, AT1G73875, CDF1, SIP1, GLIP6, ARF17, RBL1,
AT3G08530, WOX14, AT2G30985, AT1G34630, ENO1, NRPB7, AT2G34820, HSFB4, AT4G20006, G6PD2, AT5G66090, AT4G34910, AT1G46912, AT1G20065, SCL21, AT5G61290, AT1G14205, AT1G48870, HAI2, GDU5, UMAMIT9, AT5G19680, AT4G33905, AT5G14230, NRPB5,
NAGS2, JMJ14, AT1G48570, AT3G24070, AT4G36750, AT4G38781, AT4G19130, sks5, CYP71B21, AT3G58980, AT5G58680, AT1G59910, RHA3A, AT5G08650, AT3G58193, AT2G47410, AT5G05310, AT2G17360, AT5G56670, AT3G07460, AT4G38825, AT4G01328, AT2G42310, IPT3, AT2G38465,
AT1G23280, AT2G19630, AT1G36060, AT1G71140, APK2A, AT2G24513, RPT6A, ENODL17, AT2G20060, AT3G56840, MAP65-5, AT1G27000, RLK902, AT1G57850, AT5G47090, TT12, AT1G55930, SAUR21, AT5G62930, AT3G56891, RPSAb, AT1G27590, AT5G13620, AT1G06002, AT2G01020,
SNF7.1, AT1G64510, SIB1, AT5G38400, AT4G36140, AT3G21755, AT1G31840, AT1G48200, AT1G15900, AT1G72170, AT1G11630, PGGT-I, AT1G62680, AT3G01170, AT1G78760, AT1G28570, AT1G19980, AT1G63810, AT3G49100, AT1G68238, AT3G01860, AT1G64107, AT3G32896, AT3G14670, AT5G16286,
AT1G53080, AT5G20430, WRKY24, AT1G64620, RSW10, CCR1, AT2G37362, AT2G34580, AT3G01430, SIR, AT2G33845, SRC2, AT1G27090, AT4G16915, AT1G54930, AT5G43720, BAM6, AT1G29951, ECR1, NIG, NF-YB12, PDE320, AT2G15327, AT5G21020, PEX13,
KEA2, AT5G52030, UBC20, BET10, NACA3, AT1G35880, GSK1, AT5G17670, AT1G11640, AT2G08986, UDG4, AT5G40670, DEG15, AT2G25310, AT5G04060, FIP2, AT5G63340, AT5G63690, ZF14, AT3G14390, AT3G16990, AT3G57570, AT3G13280, PAKRP1, AT2G37035,
XIF, AT1G80060, SK13, SNOR95, AT4G32600, AT3G12870, AT1G78280, AT5G56400, TBP1, AT5G16235, LRX1, AT1G55880, NOXY38, HIT1, AT1G16650, AT3G06145, XCT, AT2G01422, AT2G23321, AT5G62200, RLP26, COP9, ABCG19, AT5G51380, AT3G11950,
AT2G20720, PDLP7, HAG1, FAR6, GSA2, RCAR3, AT4G29410, HXK3, AT4G17453, AT5G02060, ARP6, AT1G31410, mtLPD1, AT3G23840, AT4G07950, AT1G14780, AT4G36808, AT3G06545, CNGC18, AT1G77885, AT1G48040, AT1G04420, AT1G13380, AT4G22720, GSL1,
AT1G18830, MED6, AT1G19210, AT3G10030, AT5G06810, KOB1, GA3OX4, AT2G29510, AT5G47930, SIGF, AT3G09980, AT2G07180, AT1G03280, AT2G45520, XTH6, AT3G25060, SPPL4, UGT85A4, AT1G06340, AT1G69160, AT5G05250, NBS1, AT4G02000, FTRA1, AT1G51550,
AT4G15000, PLA-I{beta]2, AT5G59940, AGL75, LBD4, GBF4, ISPF, AT1G14686, AT4G14240, AT3G30235, AT3G03920, ELO3, AT1G77940, AT2G13500, AT5G64540, NTMC2T5.1, AT1G30845, GLY1, AT3G62370, CAK4, GEM, AT1G72900, AT3G60730, AT2G01810, TIM9,
AT2G45290, AT5G45630, AT3G29310, AT5G03560, STE1, AT3G54360, AT5G18540, AT5G27990, HDG12, AT1G32530, AT5G18525, NSL1, AT5G52720, AT4G14730, EMB2654, SNRK2.1, IMPL1, AT2G45920, ORA47, AT4G28915, TTG1, CPSF30, AT2G39300, AT5G41760, PCL1,
CBL3, AT2G36220, AT1G13390, MIR447a, AT1G19470, RAPTOR1, AT2G04230, TUA6, TAF11b, EMB3103, AT2G27290, NRPA2, RGLG3, IRX14-L, AT2G47340, AT3G07115, AT5G42570, PYRB, AT1G17520, SD3, TOM6, ENOC, AT1G70360, WEE1, AT3G55720,
TOM7-2, AT3G61680, TES, PP2-B11, AT5G10410, AT3G15920, AT4G08580, PERK3, NAC069, AT3G20390, AT5G64710, AT1G20100, AT4G32250, AT1G02965, AT5G59650, OTC, SDN2, AT5G55210, AT5G08415, AT1G49680, AT5G25590, AT5G47160, AT5G56070, AGL97, KAT3,
AT3G51180, AT5G13760, AT3G12260, AT1G65020, AT1G04778, AT1G25275, EMB2369, AT1G45160, RALFL33, AT5G64320, AT5G02450, scpl40, AT4G11790, AT5G57410, UGT85A7, AT1G27135, AT1G11660, AT1G03810, JAZ6, NET3C, PFK5, AT1G30890, SFC, AT2G16800, RAD23A,
AT5G24170, SYN1, SKdZeta, AT4G34310, PUB9, FBS2, AT3G59300, AT3G09570, AT5G65340, XPL1, PAL1, AT1G15015, AT5G60030, AT3G17780, AT2G31920, CaS, AIRP2, MIF3, SYNC3, AT4G11870, AT5G54870, AT3G49080, AT3G19880, AT5G41980, CEN2,
AT3G01520, AT3G10015, AT3G57220, TAF4, AAE17, AT5G27860, TRN2, AT2G15610, PAB2, AT3G06160, AT2G41640, AT1G33330, AT5G55508, AT3G10300, AT3G56430, AT3G59890, PP2-B10, AT5G09380, VAMP711, ORC2, AUG4, AT5G27370, P5CS1, AT4G39240, AT2G34450,
AT1G07500, AT1G55152, AT1G24350, BSK9, CRK39, ALKBH2, AT5G53070, VAD1, AT5G46430, AT4G27350, AT5G08090, SUS2, LACS6, AT2G28460, PHOT2, ZFP8, EIF2, AT5G08720, CAX4, AT3G19520, AT3G01620, AT5G17280, GH9A3, AT1G66820, CUC1,
AT1G21350, PDS1, GPAT8, NRPD2A, MAPKKK7, AT1G03687, TUB7, DDB2, XPB1, AT3G06470, AT2G47115, AT3G06142, AT4G39700, AT4G33467, MBD8, AT4G37110, FBA4, AT3G59640, GRP19, AT5G41940, AT1G63240, PS1, AT1G55205, AT3G56870, IAA20,
AT4G20790, RSW3, AT1G09812, AT2G16020, AT1G24050, AT5G01880, AT2G38330, AT1G02590, SRO2, XDH1, AT4G39230, Tic20-V, AT1G32172, HEMC, AT1G52910, AT4G02760, AT1G43810, AT4G38040, AT4G21065, AT5G49370, DIN11, AT1G48210, AT3G17720, AT5G56140, AT4G29520,
AT4G25386, AT2G20360, GTA2, AT1G35500, AT3G41762, MENG, CKX3, MPK17, AT3G03130, AT2G15440, AT3G03341, AT1G15250, AT5G15500, CFM2, AT2G46308, AT1G76140, AT5G14011, FBS4, APC7, ABCB29, AT1G17150, ANN5, AT2G47870, AT1G70380, NEK3,
AT2G28090, AT1G06030, GAMMA CAL1, AT2G07363, TIF3B1, DHAR3, AT4G15885, AT1G14345, RLP50, AT5G56369, SAP, AT5G18740, MBD4, J20, AT1G63850, MAP1D, AT4G31250, AT3G60200, AT2G37730, AT3G02430, AT5MAT, AT3G01160, RHB1A, AT1G53330, AT5G21222,
AT1G08900, AT2G46493, AT1G69210, DGR2, AT4G39570, AT5G39090, AT1G29160, HP6, AT5G11620, UBC28, NUDX26, HS1, AT1G51430, ATTRX4, VIK, AT5G38780, AT1G11380, AT3G01740, AT4G35730, AT4G10740, AT3G15440, NIC2, AT2G17705, ARF1, AT5G67411,
AT1G70350, AT4G25315, DGL1, AGD7, AT5G01760, NHL3, AT4G38560, UCH1, AT2G04900, AT1G74730, AT2G23540, AT5G36280, AT3G52105, HGPT, CIB22, AT3G07850, SPPL5, AT3G53820, AT3G62360, AT1G29530, PD1, AT3G46450, AT1G11572, AT5G04800, AT5G41750,
HUB1, AT1G55890, AT2G14860, AT4G09630, GPP1, OCT3, LCBK1, FIP1, AT3G11591, AT5G64640, AT1G65240, AT2G47530, TCH3, AT3G61260, VIT1, AT1G27180, CRY3, CIPK18, BSK1, AT4G20080, AT1G35430, AT2G43560, AT1G05675, AT2G26160, AT1G16570,
AT3G57210, GS1, AT5G16220, PDE312, PUP10, AT5G25800, AT5G38370, AT4G39050, XTH13, AT1G78990, WRKY58, UBC9, HTB2, AT3G03160, AT1G01810, EMB93, AT1G04680, AT5G48710, MIR773a, AT3G08870, HVA22K, AT2G35460, AT5G05240, DRS1, DHNAT2,
AT4G00342, AT5G17630, AHG1, AT1G64120, AT2G01410, TAT3, AT5G42220, AT3G50140, AT1G20730, CPNIFS, AT3G56830, RABA2b, AT2G43770, AT2G16790, PP2-A1, CAT5, AT1G63420, COR15A, STRS2, AT4G15810, AT1G24360, AT3G47530, AT3G60980, AT2G32415, AT3G08880,
AT4G31310, AT1G25360, AT1G19740, TIL1, DHS1, NF-YB11, AT5G19840, RBR1, TRN1, AT5G67170, MYB27, TIP, TMN7, AT4G38552, AT3G53430, AT5G04160, AT2G01220, AT4G11450, NINJA, CYP81F3, AT3G47890, AT3G24570, AT3G52960, AT4G35725, AT2G42020,
AT3G30705, AT1G28281, AT5G06520, AT2G24395, EIF3G1, CLO4, AT5G44760, AT1G06840, CRR6, PIN1, AT3G07870, AT5G61180, AT4G11355, AT2G25560, AT1G02750, PA200, AT1G54290, IQD5, AT2G01021, ATPC2, AT3G52130, TRO, AT2G37820, AT1G20910, AT5G26673,
AT3G43432, AT1G50630, AT1G03560, AT3G02530, AT5G52960, MBD12, AT3G56780, AT3G11250, LSU3, AT3G53600, AT1G80831, MDAR6, PnsB1, AT3G49115, CKX7, AT5G61865, AT3G06570, AT1G02150, AT2G05760, AT5G41675, PUM13, AT4G12240, AT5G42092, AT4G30880, GLX1,
ERF13, AT1G62422, AT1G28760, AT1G02710, AT2G17442, AT3G25805, ARFD1A, AT2G26840, CKA3, AST91, AT1G13350, AT3G09060, AT4G28260, AKR2, ALMT9, RPS15AD, AT5G52950, RIN4, AT5G10650, AT3G18410, DEG6, Y14, AT3G02080, AT5G63085, TAPX,
BBX30, ATPUP13, AT1G23590, AT5G19050, AT1G53760, AT4G26310, AT2G37240, AT1G79070, AT5G27510, AT1G64583, GSTT2, AT1G55546, AT1G30090, CYCP4;3, AT1G11930, AT3G09590, AT5G35760, AT3G61010, AT5G39240, AT2G41810, UBP2, AT1G35220, AT4G13730, MIR823, CHR40,
AT5G03870, CYP77B1, AT4G39235, CYP38, HMGB2, CYP97B3, AT4G00840, NAC058, AT5G27980, AT1G73750, AT2G37310, FUS6, AT4G08867, AT1G79520, QC, AT5G09445, AT1G30260, AIP2, AT3G51190, MAPKKK15, Hsp70-15, ACR11, AT1G69300, AT5G43140, ARL1,
AT2G45300, AT1G54300, LUL4, AT5G47690, AT1G07476, XID, GTE8, AT2G29830, AT1G73430, AGT2, MEE4, AT3G01472, PSAH2, cPT4, SPL2, AT5G22340, AT2G40430, AT1G77550, AT5G13720, PQL3, AT4G34265, AT3G32905, AT1G80540, PLDBETA1, CKA1,
AT3G48240, AR781, GRP3S, AT2G27480, AT3G52860, MYB25, AT2G12557, AT1G66420, AT5G14730, KCR2, AT1G12180, AT4G07786, DRM2, AT1G71900, AT1G29030, emb1379, AT2G37000, AT1G75360, AT5G37667, AT2G46220, AT4G14230, SAD2, WOX10, AT3G24506, AT5G20740,
AT5G67090, AT3G45880, AT4G13010, AT5G02960, ZPR3, AT3G05570, AT5G55580, OTP87, AT4G32160, SECE1, AT4G06701, AT4G30872, AT5G45973, AT1G72030, EX1, AT3G21660, RRP41, AT4G16500, AT1G02620, AT1G01453, AT5G03930, AT4G39930, AT3G54250, PAP23, AT1G29290,
AT3G01060, CAX2, AT5G40660, AT4G38120, AT2G29500, AT5G66562, AT5G35640, PSAT1, AT2G23060, AT1G11740, PMT2, AT5G60170, PRF3, AT5G64670, Tic20-I, ATE1, UBP21, AT5G16090, AT2G35920, KU80, BGLU19, AT2G45530, AT5G61170, AT3G58660, AT4G19400,
AT1G11785, GCR1, AT5G20370, MBF1A, AT3G11960, AT5G66420
